Organism: Rattus norvegicus
Source: miEAA, GO Annotations indirect mature

microRNAs (29):
- rno-miR-124-3p
- rno-miR-130a-3p
- rno-miR-138-5p
- rno-miR-140-5p
- rno-miR-146a-5p
- rno-miR-17-5p
- rno-miR-181a-5p
- rno-miR-190a-5p
- rno-miR-200a-3p
- rno-miR-208a-3p
- rno-miR-21-3p
- rno-miR-21-5p
- rno-miR-27b-3p
- rno-miR-290
- rno-miR-29a-3p
- rno-miR-29b-3p
- rno-miR-29c-3p
- rno-miR-30a-5p
- rno-miR-30b-5p
- rno-miR-30c-5p
- rno-miR-30e-5p
- rno-miR-34a-5p
- rno-miR-382-5p
- rno-miR-433-3p
- rno-miR-7a-5p
- rno-miR-7b
- rno-miR-93-5p
- rno-miR-98-5p
- rno-miR-9a-5p

microRNA set: transforming growth factor beta receptor signaling pathway (GO:0007179)
